Organism: Schizosaccharomyces pombe
Source: Gene Ontology annotations
Aspect: cellular component
Evidence codes: IDA direct assay; IMP mutant phenotype

Genes annotated directly (3):
- fkh2 (DNA-binding forkhead transcription factor Fkh2): part of, IDA PMID:18057023
- mbx1 (DNA-binding transcription factor, MADS-box Mbx1): part of, IMP PMID:15509866; IDA PMID:18057023
- sep1 (DNA-binding forkhead transcription factor Sep1): part of, IDA PMID:18057023

GO term: M/G1 phase-specific MADS box-forkhead transcription factor complex
A protein complex that contains a MADS-box protein and two forkhead domain proteins, and binds to and regulates transcription from promoters of genes transcribed during the M/G1 transition of the cell cycle. In Schizosaccharomyces pombe, the complex contains the MADS-box protein Mbx1 and two forkhead proteins, Sep1 and Fkh2.
Identifier: GO:0097221
Parent terms: is a RNA polymerase II transcription regulator complex
